# Pyrimidine iModulon

Organism: Escherichia coli K-12 MG1655
Source: iModulonDB, dataset precise1k
Method: independent component analysis of an RNA expression compendium
Expression variance explained: 1.79%

Member genes:
- carA (b0032): carbamoyl phosphate synthetase subunit alpha [Nucleotide transport and metabolism]
- carB (b0033): carbamoyl phosphate synthetase subunit beta [Nucleotide transport and metabolism]
- caiF (b0034): DNA-binding transcriptional activator CaiF [Transcription]
- codB (b0336): cytosine transporter [Nucleotide transport and metabolism]
- codA (b0337): cytosine/isoguanine deaminase [Nucleotide transport and metabolism]
- pyrD (b0945): dihydroorotate dehydrogenase, type 2 [Nucleotide transport and metabolism]
- pyrC (b1062): dihydroorotase [Nucleotide transport and metabolism]
- uraA (b2497): hypothetical protein [Nucleotide transport and metabolism]
- upp (b2498): uracil phosphoribosyltransferase [Nucleotide transport and metabolism]
- ridA (b4243): enamine/imine deaminase, redox regulated chaperone [Translation, ribosomal structure and biogenesis]
- pyrI (b4244): aspartate carbamoyltransferase, PyrI subunit [Nucleotide transport and metabolism]
- pyrB (b4245): aspartate carbamoyltransferase catalytic subunit [Nucleotide transport and metabolism]
- pyrL (b4246): pyrBI operon leader peptide [Nucleotide transport and metabolism]

Regulator: PurR or UTP
Function: Pyrimidine transport and biosynthesis
Category: Uncharacterized
Overlap with the known regulon: precision 69%, recall 25%
